Organism: Drosophila melanogaster
Source: Alliance of Genome Resources curated wild-type expression

Genes expressed here (1):
- T48 (Transcript 48): (embryonic stage 14, RNA in situ) PMID:1979146

Structure: metathoracic segment anterior compartment
Any embryonic segment anterior compartment (FBbt:00111533) that is part of some metathoracic segment (FBbt:00000019).
Identifier: FBbt:00007636
Parent terms: is a embryonic segment anterior compartment; part of metathoracic segment; part of parasegment 5
